# DCLK3 human kinase ARCHS4 coexpression

Organism: Homo sapiens
Source: Enrichr library ARCHS4 Kinases Coexp
Set type: genes whose expression correlates most with the named gene across public RNA-seq samples
Resource: http://amp.pharm.mssm.edu/archs4

Genes (299):
DGKB, RP11-445P17.5, DGKK, ZNF91, SLC35B1, RPL17P2, AC004383.3, GXYLT1P3, RP11-173A8.2, C4orf50, RP11-141O19.1, SHTN1, RPL23P10, RP1-153P14.3, KB-1090H4.2, REC8, SLC9A4, GRIN2B, RP11-501C14.7, RP4-673D20.3, BGLAP, GNAL, ATP5F1AP2, AC090453.1, RP11-452K12.6,
RP11-366M4.17, TPSG1, RP11-429A20.2, RPL5P28, GNAT2, ELOCP31, ADAM18, BBOX1, PDE10A, RP11-1042B17.1, DENND5B, RP1-128O3.6, RSPO1, ASIC2, RGS8, NLGN4X, RP11-219I21.1, PABPC1P3, BRWD3, AHCYL1, RP11-654E17.2, COMMD5, ZNF285, HSPE1P9, BRAF,
GRIP1, CTA-246H3.11, SELENOT, RP11-416L21.1, HES4, GUCY1A2, FAM181B, AC105402.2, NMRAL1, SPCS2P1, ZNF804A, RPL5P33, AP000797.2, AC012671.2, EEF1A1P41, RPL34P34, SEZ6, MELK, EXOC5, DMRTA1, RPLP1P13, RPL17P37, KRT18P60, COMMD7, DRD1,
ENTREP2, RPS14P4, ISCA2, EEF1E1P1, CDKL5, KCNH7, AC096649.1, CTD-2336H13.1, NOL3, RPL35AP35, SRGAP1, ZCRB1, NACA2, LYARP1, RP11-466G12.3, NTRK3, RPL6P8, RP11-573G6.2, FAM47E, CENPVL1, AP000641.1, SMARCD3, RPS15AP3, SBK3, SSTR2,
ATP6V1H, RP11-438E8.2, CLDND2, RP11-94D20.1, RYR3, NUDT9, RPL36AP40, RPL22P11, RPS23P6, SNAP91, RPL37P1, RP11-697H10.1, RP11-814E24.1, TMEM88, SNRPEP6, PEA15, SLC9C2, RP11-323I15.2, ZSCAN30, OR51K1P, AC005262.4, RNF103, FRMD7, FAM168A, RP11-1415C14.4,
RP11-6J24.3, S1PR3, RPL36AP10, RPSAP20, HROB, CTD-2587H24.1, CBLN4, CHIC1, SLC4A10, ORC4, UNC119B, PTCHD1, MN1, KRT18P55, RPS3AP30, RP1-52D1.1, RP5-837I24.5, KRT18P1, POLK, TSEN2, CDH20, RP11-42O15.2, BTBD19, FRG1KP, RPS16P8,
RIC3, RP11-546M4.1, ST6GAL2, AC007283.4, RP11-57G10.1, RPL12P18, TENM4, UBE2NP1, POLR3DP1, P2RX4, TIAM2, RPSAP15, RP11-357G3.2, HSFY1, WDFY3, SCUBE1, RP11-173A6.2, KRT18P22, RPL35P3, GFOD3P, CTA-313A17.2, RP11-22C11.1, VWC2, DUSP22, FRMPD4,
DENR, WDR73, RPL17P45, RP11-322E11.1, WDHD1, PXYLP1, RPL7P49, RP11-244N20.7, RP1-6P5.2, BRICD5, CSMD2, AJAP1, RP11-536C10.1, RP11-603B24.1, RADIL, HMGN1P3, RPS6P25, CTD-2666L21.3, PTENP1, RP5-1052M9.1, LRRC7, RP11-158M2.6, SYBU, USP51, CTB-2L9.1,
HLCS, CTD-2036J7.1, PDIK1L, RP11-452K20.1, SPATA12, SYNDIG1L, CTD-3193K9.1, MEGF11, RP11-793K1.1, HPSE2, RP4-654H19.2, CTD-2312P21.1, CACNB4, UNC5D, ANO3, RP11-1110J8.1, ACOT6, PUS3, DHRS12, GS1-21A4.2, SYN3, INO80C, AC004938.5, DNHD1, NPM1P43,
PHF14, RP11-80H18.3, GOLGA8CP, AP000343.1, DLGAP1, FAT3, RPL31P15, HRH4, CTB-78O21.1, RPS20P25, AANAT, RPL3P13, ANXA8L1, MORF4L1P5, ZNF337, RPS4XP5, DGKH, E2F5, AL590762.6, H4C3, SLC44A5, RPS24P18, RP11-367H5.8, RP11-34E5.4, GPR88,
CTD-2302E22.1, TEX9, RP11-689J19.1, ADAMTS10, RP11-313M3.1, PTPN5, NPM1P6, TELO2, RP11-428L21.2, AC004129.9, RPL17P51, DYM, MAGEE1, GRM5, EPHA3, GS1-531I17.3, CEP295NL, RPL17P1, ARHGEF25, RPS12P2, NBPF7P, RPL21P112, ARHGAP42, SLC46A1, CEP131,
ZNF69, CAMTA1, SCOCP1, RPS3AP53, LDLRAD4, CTD-2073O6.1, IGHVII-28-2, CCDC148, AC005776.1, FAM156A, PDE1B, RP11-220D10.1, SRR, KRT18P17, LZTS1, RPL17P17, RP11-235D19.2, HES5, CTD-2555K7.1, KCNE4, GOLGA8EP, CTD-2651B20.2, AC104304.4, RPS23P9
